Gene set: energy reserve metabolic process
Species: Homo sapiens
Database: Harmonizome dataset GO Biological Process Annotations 2023
Description: The chemical reactions and pathways by which a cell derives energy from stored compounds such as fats or glycogen. (Gene Ontology, GO_0006112)
Link: http://amigo.geneontology.org/amigo/term/GO_0006112
Set type: biological process
Association: gene-biological process associations from curated gene annotations
Measurement: association by literature curation

Genes (19):
PHKG2, PPP1R3C, PYGM, LEP, PRKAG2, ADRB3, PID1, ADGRF5, G6PC1, GSK3B, ADGRF1, GFPT2, UGP2, GBE1, LEPR, PYGL, GFPT1, MT3, MRAP2
